# osmotic diarrhea

Organism: Homo sapiens
Source: Harmonizome dataset DISEASES Text-mining Gene-Disease Association Evidence Scores
Set type: disease
Association: gene-disease associations from automated text-mining of biomedical literature
Measurement: association by text-mining

Osmotic diarrhea is a dirrhea where diarrhea occurs when too much water is drawn into the bowels. This can be the result of maldigestion (e.g., pancreatic disease or Coeliac disease), in which the nutrients are left in the lumen to pull in water. Osmotic diarrhea can also be caused by osmotic laxatives (which work to alleviate constipation by drawing water into the bowels). In healthy individuals, too much magnesium or vitamin C or undigested lactose can produce osmotic diarrhea and distention of the bowel. A person who does not have lactose intolerance can have difficulty absorbing lactose after an extraordinarily high intake of dairy products. (Human Disease Ontology, DOID_0050130)

Genes (16):
- LCT (lactase)
- STXBP2 (syntaxin binding protein 2)
- SLC5A1 (solute carrier family 5 member 1)
- SLC9A3 (solute carrier family 9 member A3)
- SLC26A3 (solute carrier family 26 member 3)
- LARS1 (leucyl-tRNA synthetase 1)
- NPR1 (natriuretic peptide receptor 1)
- GUCY2C (guanylate cyclase 2C)
- MMD (monocyte to macrophage differentiation associated)
- TNFSF13B (TNF superfamily member 13b)
- MME (membrane metalloendopeptidase)
- GUSB (glucuronidase beta)
- BAX (BCL2 associated X, apoptosis regulator)
- CSN1S1 (casein alpha s1)
- MGAM (maltase-glucoamylase)
- PARP1 (poly(ADP-ribose) polymerase 1)
